CCT8L2 (Homo sapiens): relations recorded in curated interaction databases

CCT8L2 interacts with ABCF3 (BioGRID) [PMID 33961781]; ACSL4 (BioGRID) [PMID 33961781]; ACTR8 (BioGRID) [PMID 33961781]; ADNP (BioGRID) [PMID 33961781]; ANAPC5 (BioGRID) [PMID 33961781]; ANKLE2 (BioGRID) [PMID 33961781]; ANKS1A (BioGRID) [PMID 33961781]; APAF1 (BioGRID) [PMID 33961781]; ARHGAP19 (BioGRID) [PMID 33961781]; ARID3B (BioGRID) [PMID 33961781]; ATRX (BioGRID) [PMID 33961781]; BANP (BioGRID) [PMID 33961781]; BRCA2 (BioGRID) [PMID 33961781]; BUB1 (BioGRID) [PMID 33961781]; CAMK2B (BioGRID) [PMID 33961781]; CAMK2D (BioGRID) [PMID 33961781]; CAMK2G (BioGRID) [PMID 33961781]; CAMK4 (BioGRID) [PMID 33961781]; CDK11B (BioGRID) [PMID 33961781]; CENPV (BioGRID) [PMID 33961781]; CEP97 (BioGRID) [PMID 33961781]; CFAP410 (BioGRID) [PMID 33961781]; CHD4 (BioGRID) [PMID 33961781]; CHTF18 (BioGRID) [PMID 33961781]; CHUK (BioGRID) [PMID 33961781].
CCT8L2 interacts with CIZ1 (BioGRID) [PMID 33961781]; CNOT11 (BioGRID) [PMID 33961781]; COASY (BioGRID) [PMID 33961781]; CXXC1 (BioGRID) [PMID 33961781]; CYB5R1 (BioGRID) [PMID 33961781]; DCAKD (BioGRID) [PMID 33961781]; DDX11 (BioGRID) [PMID 33961781]; DGKH (BioGRID) [PMID 33961781]; DHFR (BioGRID) [PMID 33961781]; DIS3 (BioGRID) [PMID 33961781]; DOCK7 (BioGRID) [PMID 33961781]; DSCC1 (BioGRID) [PMID 33961781]; DVL2 (BioGRID) [PMID 33961781]; DYNC2H1 (BioGRID) [PMID 33961781]; EDRF1 (BioGRID) [PMID 33961781]; EIF2AK2 (BioGRID) [PMID 33961781]; EIF4E2 (BioGRID) [PMID 33961781]; EIF4G3 (BioGRID) [PMID 33961781]; ELF2 (BioGRID) [PMID 33961781]; ERCC6L (BioGRID) [PMID 33961781]; ERF (BioGRID) [PMID 33961781]; FANCA (BioGRID) [PMID 33961781]; FBXO7 (BioGRID) [PMID 33961781]; FOXK2 (BioGRID) [PMID 33961781]; FOXP4 (BioGRID) [PMID 33961781].
CCT8L2 interacts with GRIPAP1 (BioGRID) [PMID 33961781]; HDLBP (BioGRID) [PMID 33961781]; HELLS (BioGRID) [PMID 33961781]; HELZ (BioGRID) [PMID 33961781]; HMCES (BioGRID) [PMID 33961781]; HSPA14 (BioGRID) [PMID 33961781]; IKBKB (BioGRID) [PMID 33961781]; IKBKG (BioGRID) [PMID 33961781]; IQGAP2 (BioGRID) [PMID 33961781]; IRF2BP1 (BioGRID) [PMID 33961781]; KAT14 (BioGRID) [PMID 33961781]; KIF16B (BioGRID) [PMID 33961781]; KIF18B (BioGRID) [PMID 33961781]; KIF22 (BioGRID) [PMID 33961781]; KIFC1 (BioGRID) [PMID 33961781]; KSR1 (BioGRID) [PMID 33961781]; LEO1 (BioGRID) [PMID 33961781]; LIG3 (BioGRID) [PMID 33961781]; LRCH2 (BioGRID) [PMID 33961781]; MAP2K7 (BioGRID) [PMID 33961781]; MAP3K21 (BioGRID) [PMID 33961781]; MAP3K4 (BioGRID) [PMID 33961781]; MAPRE2 (BioGRID) [PMID 33961781]; MASTL (BioGRID) [PMID 33961781]; MBIP (BioGRID) [PMID 33961781].
CCT8L2 interacts with MCM3AP (BioGRID) [PMID 33961781]; MDN1 (BioGRID) [PMID 33961781]; MPP2 (BioGRID) [PMID 33961781]; MRE11 (BioGRID) [PMID 33961781]; MTFR1L (BioGRID) [PMID 33961781]; N4BP2 (BioGRID) [PMID 33961781]; N4BP2L2 (BioGRID) [PMID 33961781]; NAV1 (BioGRID) [PMID 33961781]; NBN (BioGRID) [PMID 33961781]; NFKB2 (BioGRID) [PMID 33961781]; NKIRAS1 (BioGRID) [PMID 33961781]; NR3C1 (BioGRID) [PMID 33961781]; OGA (BioGRID) [PMID 33961781]; ORC5 (BioGRID) [PMID 33961781]; OXSR1 (BioGRID) [PMID 33961781]; PAPOLG (BioGRID) [PMID 33961781]; PDCD10 (BioGRID) [PMID 33961781]; PEX1 (BioGRID) [PMID 33961781]; PEX6 (BioGRID) [PMID 33961781]; PLEKHG4 (BioGRID) [PMID 33961781]; PMS1 (BioGRID) [PMID 33961781]; PMVK (BioGRID) [PMID 33961781]; POLR2A (BioGRID) [PMID 33961781]; POLR2I (BioGRID) [PMID 33961781]; PRPF6 (BioGRID) [PMID 33961781].
CCT8L2 interacts with PRR14 (BioGRID) [PMID 33961781]; PTBP3 (BioGRID) [PMID 33961781]; PTPN13 (BioGRID) [PMID 33961781]; PWWP3A (BioGRID) [PMID 33961781]; RABL2A (BioGRID) [PMID 33961781]; RAD17 (BioGRID) [PMID 33961781]; RAD50 (BioGRID) [PMID 33961781]; RFC2 (BioGRID) [PMID 33961781]; RFC4 (BioGRID) [PMID 33961781]; RGPD5 (BioGRID) [PMID 33961781]; RGPD6 (BioGRID) [PMID 33961781]; RHEB (BioGRID) [PMID 33961781]; RLF (BioGRID) [PMID 33961781]; RPAP2 (BioGRID) [PMID 33961781]; RPS6KA4 (BioGRID) [PMID 33961781]; SALL2 (BioGRID) [PMID 33961781]; SAMD1 (BioGRID) [PMID 33961781]; SATB2 (BioGRID) [PMID 33961781]; SCML2 (BioGRID) [PMID 33961781]; SDR39U1 (BioGRID) [PMID 33961781]; SIMC1 (BioGRID) [PMID 33961781]; SIX4 (BioGRID) [PMID 33961781]; SIX5 (BioGRID) [PMID 33961781]; SKP2 (BioGRID) [PMID 33961781]; SMARCAD1 (BioGRID) [PMID 33961781].
CCT8L2 interacts with SMYD4 (BioGRID) [PMID 33961781]; SNX4 (BioGRID) [PMID 33961781]; SPEN (BioGRID) [PMID 33961781]; STK39 (BioGRID) [PMID 33961781]; STXBP4 (BioGRID) [PMID 33961781]; TBC1D2B (BioGRID) [PMID 33961781]; TBCD (BioGRID) [PMID 33961781]; TBL1X (BioGRID) [PMID 33961781]; TBL1XR1 (BioGRID) [PMID 33961781]; THAP11 (BioGRID) [PMID 33961781]; THUMPD3 (BioGRID) [PMID 33961781]; TRIM24 (BioGRID) [PMID 33961781]; TRIM33 (BioGRID) [PMID 33961781]; TRIP11 (BioGRID) [PMID 33961781]; TRIP12 (BioGRID) [PMID 33961781]; TSC22D3 (BioGRID) [PMID 33961781]; TTF2 (BioGRID) [PMID 33961781]; TUBA1B (BioGRID) [PMID 33961781]; TXNIP (BioGRID) [PMID 33961781]; UBP1 (BioGRID) [PMID 33961781]; UBXN6 (BioGRID) [PMID 33961781]; UCKL1 (BioGRID) [PMID 33961781]; UTP6 (BioGRID) [PMID 33961781]; VPS18 (BioGRID) [PMID 33961781]; YEATS2 (BioGRID) [PMID 33961781].
CCT8L2 interacts with ZC3H11A (BioGRID) [PMID 33961781]; ZC3HC1 (BioGRID) [PMID 33961781]; ZFHX4 (BioGRID) [PMID 33961781]; ZNF318 (BioGRID) [PMID 33961781]; ZNF507 (BioGRID) [PMID 33961781]; ZNHIT6 (BioGRID) [PMID 33961781]; ZZZ3 (BioGRID) [PMID 33961781].